Organism: Rattus norvegicus
Source: Alliance of Genome Resources disease annotations
Evidence codes: IEA electronic annotation

Associated genes (1):
- Bmpr1a (bone morphogenetic protein receptor type 1A): implicated via orthology, IEA based on Bmpr1a (Mmu)

Disease: Ebstein anomaly
A tricuspid valve disease that is a congenital heart defect in which the septal leaflet of the tricuspid valve is displaced towards the apex of the right ventricle of the heart.
Identifier: DOID:14289
Synonyms: Ebstein's Anomaly; Ebstein's anomaly of common atrioventricular valve; Ebstein's anomaly of right atrioventricular valve; Ebstein's anomaly of tricuspid valve; Ebstein's Malformation; Ebstein Malformation
Parent terms: is a tricuspid valve disease; is a congenital heart disease
